Organism: Homo sapiens
Source: Harmonizome dataset HMDB Metabolites of Enzymes
Set type: metabolite
Association: protein-metabolite associations by manual literature curation
Measurement: association by literature curation

Genes (57):
ABCA7, ACER1, ACER2, ASAH1, ASAH2, ASAH2B, B3GALT5, B3GNT5, CD1A, CD1B, CD1C, CD1D, CD1E, CERS1, CERS5, CERT1, CPTP, ENPP7, GALC, GBA1, GBA2, GBGT1, GLTP, GLTPD2, GM2A,
GPAA1, KLRB1, LBP, NPC2, PIGA, PIGB, PIGC, PIGF, PIGG, PIGH, PIGK, PIGL, PIGM, PIGN, PIGO, PIGP, PIGQ, PIGS, PIGT, PIGU, PIGV, PIGW, PIGX, PIGY, PIGZ,
PLEKHA8, PLEKHA8P1, SMPD1, SMPD2, SMPD3, SMPD4, UGCG

Gene set: Tetrahexosylceramide (d18:1/16:0)
Link: http://www.hmdb.ca/metabolites/HMDB04960
